# positive regulation of chromatin binding

Organism: Mus musculus
Source: Gene Ontology annotations
Aspect: biological process
Evidence codes: ISS sequence or structural similarity

Any process that increases the frequency, rate or extent of chromatin binding. Chromatin binding is the selective interaction with chromatin, the network of fibers of DNA, protein, and sometimes RNA, that make up the chromosomes of the eukaryotic nucleus during interphase.

Genes annotated directly (1):
- Ddx11 (DEAD/H box helicase 11): involved in, ISS

Identifier: GO:0035563
Parent terms: is a positive regulation of binding
